Organism: Rattus norvegicus
Source: miEAA, miRTarBase mature

microRNAs (1):
rno-miR-26a-5p

microRNA set: Map2
